Organism: Homo sapiens
Source: Enrichr library PFOCR Pathways 2023
Set type: genes read from a pathway figure of a published paper
Resource: https://pfocr.wikipathways.org/

Genes (9):
NEK10, PDE4C, INA, GPR161, AKAP5, KCNQ1, AKAP9, PCM1, CFTR

Gene set: PMC7770493 F1
Study: PMC7770493
